Cortical Thick Ascending Limb Cell, kidney
Homo sapiens, Human Reference Atlas ASCT+B tables

Located in: Loop of Henle (Thick Limb/Cortex)
Organ: kidney
References: PMID:31249312, PMCID:PMC6597610; https://doi.org/10.1038/s41467-019-10861-2; PMID:31689386; https://doi.org/10.1016/j.devcel.2019.10.005; https://doi.org/10.1681/ASN.2020010071

Gene markers (7):
- ATP1A1 (ATPase Na+/K+ transporting subunit alpha 1)
- CASR (calcium sensing receptor)
- CDH1 (cadherin 1)
- CLDN16 (claudin 16)
- SLC12A1 (solute carrier family 12 member 1)
- TMEM207 (transmembrane protein 207)
- UMOD (uromodulin)

Protein markers (3):
CDH1, ATP1A1, UMOD
